Organism: Mus musculus
Source: MSigDB 2026.2.Mm, Mammalian Phenotype Ontology

Members (10):
Duoxa2, Dph6, Cttnbp2, Pclaf, Gmds, Arpc1b, Hbs1l, Pepd, Cog6, Bach2

Gene list: MP_ABNORMAL_MEMORY_CD4_POSITIVE_CD25_POSITIVE_ALPHA_BETA_REGULATORY_T_CELL_NUMBER
anomaly in the number of the CD4+, CD25+ alpha-beta regulatory T cells with a CD44+ CD62L- memory phenotype
Exact source: MP:0013428
